Relations of Homo sapiens NGRN in curated interaction databases, through Pathway Commons

NGRN interacts with AARS2 (BioGRID) [PMID 34079125]; ABT1 (BioGRID) [PMID 33961781]; ACOT1 (BioGRID) [PMID 32877691]; ACOT2 (BioGRID) [PMID 32877691]; AFG3L2 (BioGRID) [PMID 32877691]; ANLN (BioGRID) [PMID 31586073]; ATP5MF-PTCD1 (BioGRID) [PMID 32877691]; ATPAF1 (BioGRID) [PMID 32877691]; AUH (BioGRID) [PMID 32877691]; BANP (BioGRID) [PMID 33961781]; C1QBP (BioGRID) [PMID 32877691]; CBX6 (BioGRID) [PMID 33961781]; CDX1 (IntAct/BioGRID) [PMID 28514442, 33961781]; CIRBP (IntAct/BioGRID) [PMID 28514442, 33961781]; CLPX (BioGRID) [PMID 32877691]; COX8A (BioGRID) [PMID 34079125]; CS (BioGRID) [PMID 34079125]; DAP3 (BioGRID) [PMID 32877691]; DCTD (IntAct/BioGRID) [PMID 26496610]; DDX28 (IntAct/BioGRID) [PMID 28514442, 33961781]; DHX30 (BioGRID) [PMID 32877691]; DLAT (BioGRID) [PMID 32877691]; DLST (BioGRID) [PMID 32877691]; DNMT1 (IntAct/BioGRID) [PMID 21653829]; E2F1 (IntAct) [PMID 20195357].
NGRN interacts with ECHS1 (BioGRID) [PMID 32877691]; ECSIT (BioGRID) [PMID 32877691]; ELAC2 (BioGRID) [PMID 32877691]; ETFA (BioGRID) [PMID 32877691]; ETFB (BioGRID) [PMID 32877691]; FAM120A (BioGRID) [PMID 33961781]; FASTKD2 (IntAct/BioGRID) [PMID 27667664, 28514442, 32877691, 33961781]; FBXO45 (BioGRID) [PMID 33961781]; FBXW11 (IntAct/BioGRID) [PMID 28514442]; GADD45GIP1 (BioGRID) [PMID 32877691, 33961781]; GFM1 (BioGRID) [PMID 32877691]; GLI4 (BioGRID) [PMID 33961781]; GLS (BioGRID) [PMID 32877691]; GRSF1 (BioGRID) [PMID 32877691]; GTF2H5 (IntAct/BioGRID) [PMID 32296183]; GUF1 (BioGRID) [PMID 32877691]; HNRNPA1 (IntAct/BioGRID) [PMID 25324306, 26186194, 28514442, 33961781]; HNRNPA3 (BioGRID) [PMID 32877691]; HNRNPAB (BioGRID) [PMID 32877691]; HNRNPC (BioGRID) [PMID 33961781]; HNRNPCL1 (BioGRID) [PMID 33961781]; HNRNPDL (IntAct/BioGRID) [PMID 26186194, 28514442, 32877691, 33961781]; HNRNPL (BioGRID) [PMID 32877691]; HNRNPR (BioGRID) [PMID 32877691]; HNRNPU (BioGRID) [PMID 33961781].
NGRN interacts with HNRNPUL1 (BioGRID) [PMID 32877691]; HNRNPUL2 (BioGRID) [PMID 33961781]; IARS2 (BioGRID) [PMID 32877691]; IGF2BP3 (BioGRID) [PMID 33961781]; KGD4 (BioGRID) [PMID 32877691]; LETM1 (BioGRID) [PMID 32877691]; LIN28A (BioGRID) [PMID 33961781]; LIN28B (BioGRID) [PMID 33961781]; LRPPRC (BioGRID) [PMID 32877691]; MAP7 (BioGRID) [PMID 33961781]; MCAT (BioGRID) [PMID 33961781]; METTL17 (BioGRID) [PMID 32877691]; MGST3 (IntAct) [PMID 29568061]; MIB1 (BioGRID) [PMID 32877691]; MMAB (BioGRID) [PMID 32877691]; MRM1 (BioGRID) [PMID 29568061]; MRM3 (BioGRID) [PMID 32877691]; MRPL1 (BioGRID) [PMID 32877691]; MRPL10 (BioGRID) [PMID 32877691]; MRPL11 (BioGRID) [PMID 32877691]; MRPL12 (BioGRID) [PMID 32877691]; MRPL13 (BioGRID) [PMID 32877691, 33961781]; MRPL14 (BioGRID) [PMID 32877691]; MRPL15 (BioGRID) [PMID 32877691]; MRPL16 (BioGRID) [PMID 32877691].
NGRN interacts with MRPL17 (BioGRID) [PMID 32877691, 33961781]; MRPL18 (BioGRID) [PMID 32877691]; MRPL19 (BioGRID) [PMID 32877691]; MRPL2 (BioGRID) [PMID 32877691, 33961781]; MRPL20 (BioGRID) [PMID 32877691]; MRPL21 (BioGRID) [PMID 32877691]; MRPL22 (BioGRID) [PMID 32877691]; MRPL23 (BioGRID) [PMID 32877691]; MRPL24 (BioGRID) [PMID 32877691]; MRPL27 (BioGRID) [PMID 32877691]; MRPL28 (BioGRID) [PMID 32877691]; MRPL3 (BioGRID) [PMID 32877691]; MRPL30 (BioGRID) [PMID 32877691, 33961781]; MRPL32 (BioGRID) [PMID 32877691]; MRPL37 (BioGRID) [PMID 32877691]; MRPL38 (BioGRID) [PMID 32877691]; MRPL39 (IntAct/BioGRID) [PMID 26186194, 28514442, 32877691, 33961781]; MRPL4 (IntAct/BioGRID) [PMID 26186194, 28514442, 32877691, 33961781]; MRPL40 (BioGRID) [PMID 32877691]; MRPL41 (BioGRID) [PMID 32877691]; MRPL42 (IntAct/BioGRID) [PMID 28514442, 32877691, 33961781]; MRPL43 (BioGRID) [PMID 32877691]; MRPL44 (BioGRID) [PMID 32877691]; MRPL45 (BioGRID) [PMID 32877691]; MRPL46 (BioGRID) [PMID 32877691].
NGRN interacts with MRPL47 (BioGRID) [PMID 32877691]; MRPL48 (BioGRID) [PMID 32877691]; MRPL49 (BioGRID) [PMID 32877691]; MRPL50 (IntAct/BioGRID) [PMID 26496610, 32877691, 33961781]; MRPL51 (BioGRID) [PMID 32877691, 33961781]; MRPL52 (BioGRID) [PMID 32877691]; MRPL53 (BioGRID) [PMID 32877691]; MRPL57 (BioGRID) [PMID 32877691]; MRPL58 (IntAct/BioGRID) [PMID 20186120, 32877691]; MRPL9 (BioGRID) [PMID 32877691]; MRPS10 (BioGRID) [PMID 32877691]; MRPS14 (BioGRID) [PMID 32877691]; MRPS16 (BioGRID) [PMID 32877691]; MRPS17 (BioGRID) [PMID 32877691, 33961781]; MRPS18A (BioGRID) [PMID 32877691, 33961781]; MRPS18B (BioGRID) [PMID 32877691]; MRPS18C (BioGRID) [PMID 32877691]; MRPS2 (BioGRID) [PMID 32877691]; MRPS22 (BioGRID) [PMID 32877691]; MRPS23 (BioGRID) [PMID 32877691]; MRPS24 (BioGRID) [PMID 32877691]; MRPS25 (BioGRID) [PMID 32877691]; MRPS26 (BioGRID) [PMID 32877691]; MRPS27 (BioGRID) [PMID 32877691]; MRPS28 (BioGRID) [PMID 32877691].
NGRN interacts with MRPS30 (BioGRID) [PMID 32877691]; MRPS31 (BioGRID) [PMID 32877691]; MRPS33 (BioGRID) [PMID 32877691]; MRPS34 (BioGRID) [PMID 32877691]; MRPS35 (BioGRID) [PMID 32877691]; MRPS5 (BioGRID) [PMID 32877691]; MRPS6 (BioGRID) [PMID 32877691]; MRPS7 (BioGRID) [PMID 32877691]; MRPS9 (BioGRID) [PMID 32877691]; MSI1 (BioGRID) [PMID 33961781]; MT-RNR2 (BioGRID) [PMID 27667664]; MTERF3 (BioGRID) [PMID 32877691]; MTIF2 (BioGRID) [PMID 32877691]; MTNAP1 (BioGRID) [PMID 32877691]; MTRES1 (BioGRID) [PMID 32877691]; MTRFR (BioGRID) [PMID 32877691]; MYC (BioGRID) [PMID 35013218]; MYCBP2 (BioGRID) [PMID 32877691, 33961781]; MYCN (BioGRID) [PMID 35013218]; NDUFA12 (BioGRID) [PMID 32877691]; NDUFA2 (BioGRID) [PMID 32877691]; NDUFA5 (BioGRID) [PMID 32877691]; NDUFA6 (BioGRID) [PMID 32877691]; NDUFA7 (BioGRID) [PMID 32877691]; NDUFA9 (BioGRID) [PMID 32877691].
NGRN interacts with NDUFAF3 (BioGRID) [PMID 32877691]; NDUFAF4 (BioGRID) [PMID 32877691]; NDUFS1 (BioGRID) [PMID 32877691]; NDUFS2 (BioGRID) [PMID 32877691]; NDUFS3 (BioGRID) [PMID 32877691]; NDUFS4 (BioGRID) [PMID 32877691]; NDUFS6 (BioGRID) [PMID 32877691]; NDUFS7 (BioGRID) [PMID 32877691]; NDUFS8 (BioGRID) [PMID 32877691]; NDUFV1 (BioGRID) [PMID 32877691]; NDUFV2 (BioGRID) [PMID 32877691]; NDUFV3 (BioGRID) [PMID 32877691]; NEIL1 (BioGRID) [PMID 33961781]; NFS1 (BioGRID) [PMID 32877691]; NIPSNAP1 (BioGRID) [PMID 32877691]; NME4 (BioGRID) [PMID 32877691]; NOP53 (IntAct/BioGRID) [PMID 28514442]; NPM1 (IntAct/BioGRID) [PMID 30021884]; NUP42 (BioGRID) [PMID 33961781]; OGDH (BioGRID) [PMID 32877691]; PDHA1 (BioGRID) [PMID 32877691, 34079125]; POLDIP2 (BioGRID) [PMID 32877691]; PPAN (IntAct/BioGRID) [PMID 28514442]; PRDM5 (IntAct/BioGRID) [PMID 28514442]; PRKAG3 (BioGRID) [PMID 19616115].
NGRN interacts with PRKD2 (IntAct/BioGRID) [PMID 26496610]; PRORP (BioGRID) [PMID 32877691]; PRR3 (BioGRID) [PMID 33961781]; PTCD1 (BioGRID) [PMID 33961781]; PTCD3 (BioGRID) [PMID 32877691]; PYCR1 (BioGRID) [PMID 32877691]; PYCR2 (BioGRID) [PMID 32877691]; RAF1 (BioGRID) [PMID 36244648]; RAP1B (BioGRID) [PMID 33961781]; RARA (BioGRID) [PMID 30021884]; RBM3 (IntAct/BioGRID) [PMID 28514442, 33961781]; RBM42 (IntAct/BioGRID) [PMID 28514442]; RBM47 (BioGRID) [PMID 33961781]; RBMS2 (BioGRID) [PMID 33961781]; RBMS3 (IntAct/BioGRID) [PMID 26186194, 28514442, 33961781]; RBMX (IntAct/BioGRID) [PMID 26186194, 28514442, 32877691, 33961781]; RCC1L (BioGRID) [PMID 27667664, 32877691]; RPL26 (BioGRID) [PMID 33961781]; RPL31 (BioGRID) [PMID 33961781]; RPL6 (IntAct/BioGRID) [PMID 26186194, 28514442]; RPL7 (IntAct/BioGRID) [PMID 28514442, 33961781]; RPUSD3 (BioGRID) [PMID 27667664, 32877691]; RPUSD4 (BioGRID) [PMID 27667664, 33961781]; RRP1 (BioGRID) [PMID 32877691]; RSL1D1 (BioGRID) [PMID 33961781].
NGRN interacts with SHANK3 (IntAct/BioGRID) [PMID 21653829]; SHMT2 (BioGRID) [PMID 32877691]; SLIRP (BioGRID) [PMID 32877691]; SPSB4 (BioGRID) [PMID 33961781]; SRSF3 (BioGRID) [PMID 33961781]; SRSF4 (BioGRID) [PMID 32877691]; SRSF6 (BioGRID) [PMID 33961781]; SRSF7 (BioGRID) [PMID 33961781]; SSBP1 (BioGRID) [PMID 32877691]; STRBP (IntAct/BioGRID) [PMID 28514442, 33961781]; TACO1 (BioGRID) [PMID 32877691]; TBRG4 (BioGRID) [PMID 32877691]; TIMM44 (BioGRID) [PMID 32877691]; TNIP2 (BioGRID) [PMID 27609421]; TRA2A (IntAct/BioGRID) [PMID 26186194, 28514442, 33961781]; TRA2B (BioGRID) [PMID 32877691]; TRIM25 (BioGRID) [PMID 29117863]; TRMT10C (BioGRID) [PMID 32877691]; TRUB2 (BioGRID) [PMID 27667664, 32877691, 33961781]; TSC22D2 (BioGRID) [PMID 27337956]; TSFM (BioGRID) [PMID 32877691]; TWNK (BioGRID) [PMID 32877691]; UQCC1 (BioGRID) [PMID 32877691]; VARS2 (BioGRID) [PMID 32877691]; VWA8 (BioGRID) [PMID 32877691].
NGRN interacts with WNT1 (BioGRID) [PMID 27667664]; YARS2 (BioGRID) [PMID 33961781]; YBX1 (BioGRID) [PMID 33961781]; YBX2 (BioGRID) [PMID 33961781]; YOD1 (IntAct/BioGRID) [PMID 32296183]; ZBTB47 (BioGRID) [PMID 33961781]; ZC3H3 (IntAct/BioGRID) [PMID 26186194, 28514442, 33961781]; ZC3HAV1 (IntAct/BioGRID) [PMID 28514442, 33961781]; ZNF324B (IntAct/BioGRID) [PMID 28514442, 33961781]; ZNF346 (BioGRID) [PMID 33961781]; ZNF574 (BioGRID) [PMID 33961781]; ZNF777 (BioGRID) [PMID 33961781]; ZRANB1 (BioGRID) [PMID 35944360].